Organism: Mus musculus
Source: RegNetwork

Targets (48):
Crebbp, Cops4, Zfp36, Socs4, Ppp2r2d, Ifnar1, Cyth1, Irf9, Septin8, Ppp2ca, Ccnd1, Jak1, Airim, Pias3, Socs2, Ppp2r1a, Bcar1, Ndel1, Rack1, Stx12, Rcn2, Ppp2r2a, Ppp2r1b, Jak3, Ep300,
Pias2, Socs1, Ppp2cb, Tyk2, Ssna1, Pim1, Ccnd2, Jak2, Stat3, Cish, Socs3, Socs5, Appl2, Myc, Purb, Cand1, Ccnd3, Pias4, Ppp2r2c, Socs7, Ppp2r2b, Pdcd6ip, Pias1

Regulator: Stat2 (signal transducer and activator of transcription 2)
